# STAT2 (signal transducer and activator of transcription 2) (part 1 of 5)

Organism: Homo sapiens
Source: GTRD 20.06
Method: at least one ChIP-seq meta-cluster of the factor in the promoter, -1000 to +100 bp from the transcription start site

Bound genes (12297):
5S_rRNA, A2M-AS1, AACS, AAGAB, AAK1, AAMDC, AAMP, AANAT, AAR2, AARS2, AASDH, AASDHPPT, AATF, ABALON, ABCA10, ABCA15P, ABCA17P, ABCA2, ABCA3, ABCA4, ABCA5, ABCB1, ABCB10, ABCB11, ABCB8,
ABCC1, ABCC10, ABCC3, ABCC5, ABCC9, ABCD1, ABCD4, ABCF3, ABCG2, ABCG4, ABHD12, ABHD13, ABHD14B, ABHD16A, ABHD17B, ABHD17C, ABHD3, ABHD5, ABI1, ABI2, ABI3BP, ABITRAM, ABLIM1, ABLIM3, ABR,
ABT1, ABTB3, AC002310.4, AC002401.1, AC002470.1, AC002511.1, AC003009.1, AC003084.1, AC003102.1, AC003682.1, AC003991.1, AC004083.1, AC004233.1, AC004233.2, AC004542.1, AC004803.1, AC004832.4, AC004839.2, AC004870.4, AC004908.3, AC004920.1, AC004982.1, AC005070.3, AC005086.2, AC005225.2,
AC005261.3, AC005324.5, AC005332.1, AC005342.1, AC005537.1, AC005540.1, AC005609.4, AC005618.2, AC005736.2, AC005753.1, AC005785.1, AC005899.5, AC005899.8, AC005908.2, AC006033.2, AC006058.1, AC006111.2, AC006116.6, AC006449.6, AC006450.1, AC006483.2, AC006967.2, AC006987.3, AC007114.2, AC007223.1,
AC007333.1, AC007349.2, AC007349.4, AC007383.3, AC007405.3, AC007599.2, AC007879.1, AC007879.2, AC007881.3, AC007923.1, AC007950.2, AC007953.1, AC008149.1, AC008277.1, AC008406.3, AC008443.4, AC008507.2, AC008608.2, AC008738.5, AC008741.1, AC008759.2, AC008760.2, AC008763.1, AC008764.2, AC008770.3,
AC008869.1, AC008875.1, AC008883.2, AC008894.1, AC008895.1, AC008897.2, AC008897.3, AC008914.1, AC008937.1, AC008972.1, AC009034.1, AC009054.1, AC009097.4, AC009126.1, AC009127.1, AC009133.2, AC009133.4, AC009228.1, AC009271.1, AC009309.1, AC009403.2, AC009509.2, AC009531.1, AC009652.1, AC009686.2,
AC009720.1, AC009955.2, AC009961.1, AC010163.2, AC010168.2, AC010201.1, AC010267.1, AC010319.4, AC010327.5, AC010336.1, AC010387.1, AC010401.2, AC010542.5, AC010632.2, AC010641.1, AC010745.3, AC010761.2, AC010768.2, AC010894.3, AC011243.1, AC011257.1, AC011445.2, AC011456.1, AC011472.3, AC011481.1,
AC011518.1, AC011611.2, AC011676.1, AC011816.2, AC011840.4, AC012055.1, AC012081.1, AC012150.1, AC012181.2, AC012313.7, AC012313.9, AC012368.1, AC012370.1, AC012409.3, AC012435.3, AC012451.1, AC012615.1, AC012653.2, AC013248.1, AC013394.1, AC013448.1, AC013726.1, AC013762.1, AC015795.1, AC015802.4,
AC015849.2, AC015912.3, AC016257.1, AC016687.2, AC016717.1, AC016717.2, AC016722.3, AC016738.1, AC016747.3, AC016773.1, AC016933.1, AC017083.1, AC017104.3, AC018521.7, AC018558.3, AC018616.1, AC018693.1, AC018695.4, AC018731.1, AC018761.4, AC018926.2, AC019131.1, AC019185.2, AC019197.1, AC019209.2,
AC019254.1, AC020659.2, AC020743.1, AC020891.2, AC020891.3, AC020910.5, AC020914.1, AC020917.3, AC020978.4, AC021016.3, AC021180.1, AC021192.1, AC021231.1, AC021422.1, AC021594.2, AC021678.2, AC021785.1, AC021818.1, AC022001.2, AC022034.3, AC022098.2, AC022098.4, AC022146.2, AC022148.1, AC022150.2,
AC022150.3, AC022167.1, AC022364.1, AC022447.5, AC022509.4, AC022558.1, AC022634.2, AC022784.6, AC022819.1, AC022893.1, AC022893.3, AC023078.1, AC023115.1, AC023137.1, AC023200.1, AC023347.1, AC023509.3, AC024267.5, AC024267.6, AC024610.2, AC024651.2, AC024681.2, AC024941.1, AC025048.1, AC025262.1,
AC025271.3, AC025370.1, AC025766.1, AC026124.1, AC026124.2, AC026202.1, AC026347.1, AC026401.2, AC026414.1, AC026691.1, AC026950.2, AC026979.1, AC027031.1, AC027031.2, AC027117.1, AC027279.2, AC027419.2, AC027449.1, AC027514.2, AC027682.6, AC027688.2, AC027801.4, AC027808.2, AC034102.3, AC034206.1,
AC034213.1, AC034223.1, AC036214.2, AC036222.1, AC040174.1, AC040904.1, AC044839.2, AC046130.1, AC048341.2, AC051619.6, AC051619.7, AC053503.5, AC055720.2, AC061975.1, AC063944.3, AC064801.1, AC064807.4, AC064836.3, AC064852.1, AC066612.2, AC067817.1, AC067930.1, AC067930.3, AC068135.2, AC068286.1,
AC068385.1, AC068389.1, AC068389.2, AC068473.5, AC068620.2, AC068700.1, AC068724.1, AC068831.6, AC068880.2, AC068987.3, AC069213.1, AC069285.2, AC073342.2, AC073389.1, AC073508.3, AC073525.1, AC073641.1, AC073842.2, AC073878.2, AC073896.5, AC074031.1, AC074044.1, AC074135.1, AC074286.1, AC074327.1,
AC078788.2, AC078789.1, AC078802.1, AC078828.1, AC078842.1, AC078846.1, AC078889.1, AC079054.1, AC079075.1, AC079305.1, AC079310.1, AC079313.2, AC079315.1, AC079322.1, AC079385.3, AC079447.1, AC079942.1, AC079949.1, AC079949.2, AC080013.5, AC080129.1, AC083806.3, AC083836.1, AC083843.2, AC083880.1,
AC083906.3, AC083964.1, AC084018.2, AC084125.4, AC084262.1, AC084781.2, AC084864.1, AC087388.1, AC087623.3, AC087633.1, AC087672.1, AC087752.4, AC087855.1, AC087897.2, AC090181.2, AC090360.1, AC090607.5, AC090651.1, AC090791.1, AC090844.2, AC090912.1, AC090970.1, AC090971.1, AC090993.1, AC091053.1,
AC091053.2, AC091057.4, AC091151.1, AC091180.3, AC091182.2, AC091212.1, AC091271.1, AC091563.1, AC091564.2, AC091965.1, AC091965.4, AC092067.1, AC092070.4, AC092337.1, AC092435.3, AC092634.4, AC092653.1, AC092687.2, AC092718.4, AC092720.1, AC092802.3, AC092803.1, AC092903.2, AC092916.1, AC092944.1,
AC092954.1, AC093010.2, AC093083.1, AC093249.2, AC093297.1, AC093503.1, AC093512.1, AC093725.1, AC093726.1, AC093865.1, AC093904.1, AC093916.1, AC095032.2, AC096540.1, AC096669.1, AC096734.1, AC096947.1, AC097359.3, AC097491.1, AC098484.2, AC098614.1, AC099066.1, AC099313.1, AC099524.1, AC099542.2,
AC099786.1, AC100778.3, AC100791.2, AC100830.2, AC100847.1, AC100872.2, AC103409.1, AC103702.1, AC103724.3, AC103726.2, AC103740.2, AC103764.1, AC103796.1, AC103843.1, AC103853.2, AC103925.1, AC103987.2, AC104012.1, AC104123.1, AC104187.1, AC104233.1, AC104389.5, AC104445.1, AC104461.1, AC104506.1,
AC104532.2, AC104534.1, AC104564.2, AC104574.2, AC104794.5, AC104836.1, AC104964.3, AC104964.4, AC105020.5, AC105094.2, AC105105.1, AC105105.4, AC105137.2, AC105206.1, AC105275.1, AC105429.1, AC106706.1, AC106798.1, AC106820.4, AC107220.1, AC107294.1, AC107396.1, AC107463.1, AC107909.2, AC107952.2,
AC108002.1, AC108037.1, AC108066.1, AC108449.1, AC108449.2, AC108488.1, AC109462.2, AC109492.1, AC109495.1, AC109809.1, AC110011.1, AC110058.1, AC110285.5, AC110285.6, AC110597.1, AC110769.2, AC111149.1, AC112484.1, AC113143.1, AC113145.1, AC114271.1, AC114488.3, AC114730.1, AC114803.1, AC114808.2,
AC114956.1, AC116021.1, AC116158.1, AC116348.1, AC117834.1, AC118553.1, AC119800.1, AC121757.1, AC121764.2, AC123595.2, AC124016.2, AC124069.1, AC124276.1, AC125494.1, AC126177.3, AC126407.1, AC127002.2, AC128709.1, AC131159.1, AC131210.1, AC131254.2, AC133065.1, AC133550.3, AC133634.1, AC133865.1,
AC134772.1, AC134978.1, AC135012.2, AC135048.3, AC135050.5, AC135166.1, AC135782.3, AC136475.5, AC136475.7, AC136628.1, AC137579.1, AC138123.1, AC138466.1, AC139100.1, AC139720.2, AC139795.2, AC142472.1, AC145285.3, AC145285.6, AC231533.1, AC239803.1, AC241644.1, AC242426.2, AC242426.3, AC243585.2,
AC243654.3, AC243829.1, AC243829.2, AC245014.3, AC245052.1, AC245187.2, AC254629.1, AC254633.1, ACAA2, ACAD10, ACAD11, ACAD8, ACAD9, ACADL, ACAT1, ACBD4, ACBD5, ACD, ACE, ACHE, ACIN1, ACKR2, ACOT12, ACOT13, ACOT2,
ACOT6, ACOT7, ACOT8, ACOT9, ACOX2, ACOX3, ACOXL, ACOXL-AS1, ACP1, ACP2, ACP5, ACP6, ACRBP, ACSL1, ACSL3, ACSM3, ACSS2, ACTB, ACTC1, ACTL6A, ACTMAP, ACTN1, ACTN2, ACTN3, ACTN4,
ACTR10, ACTR2, ACTR3, ACTR3B, ACTR3C, ACTR6, ACTR8, ACVR1, ACVR1B, ACVR2A, ACY1, ACY3, ADAD1P2, ADAM15, ADAM28, ADAM29, ADAM32, ADAM7, ADAM9, ADAMTS1, ADAMTS10, ADAMTS12, ADAMTS3, ADAMTS7P4, ADAMTS9,
ADAMTS9-AS1, ADAMTSL1, ADAP1, ADAP2, ADAR, ADAT1, ADAT2, ADAT3, ADCY1, ADCY4, ADCY5, ADCY7, ADD1, ADD3, ADGB, ADGB-DT, ADGRA3, ADGRB1, ADGRB3, ADGRF1, ADGRF3, ADGRG1, ADGRG6, ADGRL1, ADGRL1-AS1,
ADGRL2, ADGRL3, ADGRV1, ADH4, ADH5, ADH6, ADHFE1, ADIPOR1, ADIPOR2, ADNP, ADNP2, ADO, ADPGK, ADPGK-AS1, ADPRH, ADPRHL1, ADPRM, ADRM1, ADSL, ADSS1, ADSS2, ADTRP, AEBP2, AEN, AF107885.2,
AF111167.1, AF121898.1, AF123462.1, AF129075.2, AF130359.1, AF131216.4, AF186192.3, AF279873.3, AFAP1, AFAP1L2, AFDN, AFF1, AFG2A, AFG3L1P, AFMID, AGA, AGAP1, AGBL4, AGBL4-IT1, AGBL5, AGFG2, AGK, AGL, AGO3, AGPAT1,
AGPAT3, AGPAT4, AGPAT5, AGPS, AGPS-DT, AGR2, AGT, AGTPBP1, AGXT, AHCTF1, AHCY, AHCYL1, AHCYL2, AHCYP4, AHCYP7, AHI1, AHI1-DT, AHR, AHSA1, AHSA2P, AIDA, AIF1, AIM2, AIP, AIRIM,
AK1, AK2, AK3P4, AK4, AK5, AK6, AK6P1, AK7, AK9, AKAP1, AKAP1-DT, AKAP10, AKAP13, AKAP19, AKAP2, AKAP4, AKAP7, AKAP8, AKAP8L, AKIRIN1, AKNA, AKNAD1, AKR1B1, AKR1B15, AKR1D1,
AKT1S1, AKT3, AKTIP, AL008635.1, AL008638.1, AL008638.4, AL008719.1, AL008723.1, AL021408.1, AL021707.8, AL021878.2, AL022067.1, AL022313.2, AL022315.1, AL023653.1, AL023806.2, AL024497.1, AL031432.1, AL031432.3, AL031665.2, AL031674.1, AL031985.3, AL033504.1, AL033528.2, AL033539.1,
AL035404.2, AL049597.2, AL049780.1, AL049780.2, AL049796.1, AL049812.2, AL050338.1, AL080284.1, AL109763.1, AL109807.1, AL109811.4, AL110115.2, AL110292.1, AL110505.1, AL117378.2, AL118558.3, AL121652.1, AL121759.2, AL121820.2, AL121829.2, AL121839.2, AL121845.4, AL121944.1, AL121970.1, AL121987.1,
AL122010.1, AL122034.1, AL133243.1, AL133320.2, AL133372.2, AL133406.3, AL135818.2, AL136221.1, AL136537.1, AL136987.1, AL137230.1, AL137798.1, AL137802.2, AL138760.1, AL138762.1, AL138767.1, AL138812.1, AL138831.1, AL138831.2, AL138899.1, AL138900.1, AL138918.1, AL138966.2, AL139099.4, AL139286.2,
AL139288.1, AL139383.1, AL139424.1, AL157359.1, AL157378.1, AL157392.3, AL157392.5, AL157400.4, AL157400.5, AL157688.1, AL158151.2, AL158196.1, AL158206.1, AL158817.1, AL158835.2, AL160153.1, AL160291.1, AL161457.1, AL161640.1, AL161756.1, AL161891.1, AL161937.1, AL162171.1, AL162231.2, AL162253.1,
AL162399.1, AL162725.2, AL352984.1, AL353052.1, AL353581.1, AL353651.1, AL353708.3, AL353801.1, AL353801.3, AL353813.1, AL354707.1, AL354872.2, AL354892.2, AL354919.1, AL354949.1, AL355472.2, AL355472.3, AL355482.1, AL355483.1, AL355490.2, AL355607.1, AL356019.1, AL356441.1, AL356481.3, AL356488.2,
AL356580.1, AL356859.1, AL357078.2, AL357500.1, AL357558.1, AL357568.2, AL357673.2, AL357793.2, AL358176.1, AL358334.1, AL358452.1, AL358933.1, AL359711.2, AL359764.1, AL359851.1, AL359921.2, AL360012.1, AL360014.1, AL360089.1, AL360268.1, AL360270.3, AL365184.1, AL365205.3, AL365295.1, AL365436.2,
AL390066.1, AL390719.2, AL390728.5, AL391001.1, AL391095.3, AL391097.1, AL391335.1, AL391834.2, AL442163.1, AL445490.1, AL445685.1, AL445933.2, AL450270.1, AL450344.3, AL450468.1, AL451042.1, AL451085.1, AL512357.1, AL512488.1, AL512791.1, AL513323.1, AL513348.1, AL583810.2, AL583810.3, AL589765.5,
AL589935.1, AL590408.1, AL590644.1, AL590705.1, AL590787.1, AL591212.1, AL591721.1, AL591848.3, AL591895.1, AL592402.1, AL592431.2, AL596094.1, AL596325.2, AL596451.1, AL604028.1, AL606468.1, AL606534.1, AL606534.2, AL606970.2, AL627171.1, AL627443.1, AL645465.1, AL645608.1, AL645941.1, AL646090.1,
AL670729.2, AL691403.2, AL691482.3, AL713866.1, AL713965.1, AL731577.2, ALAD, ALAS1, ALDH16A1, ALDH1A2, ALDH1A3-AS1, ALDH2, ALDH3A1, ALDH3A2, ALDH3B1, ALDH3B2, ALDH4A1, ALDH6A1, ALDH8A1, ALDH9A1, ALDOA, ALG1, ALG10, ALG10B, ALG12,
ALG14, ALG2, ALG3, ALG5, ALG6, ALG8, ALG9, ALKBH2, ALKBH5, ALKBH6, ALKBH7, ALPK1, ALPK2, ALPK3, ALS2CL, ALX4, AMANZI, AMBRA1, AMD1, AMDHD1, AMDHD2, AMER1, AMHR2, AMMECR1, AMN,
AMN1, AMN1-AS1, AMOTL1, AMOTL2, AMPD3, AMPH, AMT, AMY2A, AMZ1, AMZ2, AMZ2P1, ANAPC1, ANAPC11, ANAPC13, ANAPC15, ANAPC2, ANAPC4, ANAPC5, ANAPC7, ANGEL1, ANGPTL3, ANK1, ANK2, ANK3, ANKAR,
ANKDD1A, ANKEF1, ANKFY1, ANKHD1, ANKHD1-DT, ANKHD1-EIF4EBP3, ANKIB1, ANKLE2, ANKMY2, ANKRD11, ANKRD11-DT, ANKRD13A, ANKRD17, ANKRD17-DT, ANKRD20A5P, ANKRD24, ANKRD28, ANKRD29, ANKRD33, ANKRD34C-AS1, ANKRD36C, ANKRD40, ANKRD40CL, ANKRD42, ANKRD42-DT,
ANKRD44, ANKRD46, ANKRD49, ANKRD50, ANKRD54, ANKRD6, ANKRD63, ANKRD66, ANKS1A, ANKS1B, ANKS3, ANKS4B, ANLN, ANO10, ANO3, ANO6, ANP32A, ANP32E, ANTKMT, ANTXR2, ANXA2, ANXA2R, ANXA4, ANXA7, AOAH,
AOC3, AOC4P, AOPEP, AOX1, AP000302.1, AP000347.2, AP000350.6, AP000426.1, AP000553.2, AP000769.2, AP000808.1, AP000821.1, AP000892.1, AP000907.2, AP001020.3, AP001043.1, AP001107.3, AP001136.1, AP001178.1, AP001180.4, AP001189.5, AP001267.1, AP001269.4, AP001372.1, AP001412.1,
AP001453.2, AP001469.1, AP001496.1, AP001610.3, AP002358.1, AP002433.1, AP002478.2, AP002770.1, AP002812.5, AP003117.1, AP003119.3, AP003351.1, AP003392.4, AP003419.3, AP003692.1, AP003969.1, AP004609.3, AP005120.1, AP005131.6, AP005264.1, AP005329.3, AP005432.2, AP005482.2, AP006545.2, AP006587.1,
AP1B1, AP1B1P1, AP1G1, AP1G2, AP1M1, AP1M2P1, AP1S1, AP2A2, AP2B1, AP2M1, AP2S1, AP3B1, AP3B2, AP3M2, AP3S1, AP3S2, AP4B1, AP4E1, AP5M1, AP5Z1, APAF1, APBA3, APBB1, APBB2, APBB3,
APC, APEH, APEX1, APH1B, APIP, APLF, APLNR, APOA2, APOA5, APOBEC3C, APOBEC3D, APOBEC3H, APOD, APOL1, APOL2, APOL3, APOL4, APOL6, APOLD1, APOLTP, APOO, APPBP2, APPL1, APRT, APTR,
APTX, AQP11, AQP4-AS1, AQP6, AQP7, AQR, ARAF, ARAP1, ARAP2, ARB2A, AREL1, ARF1, ARF5, ARFGAP2, ARFGEF1, ARFGEF2, ARFIP2, ARFRP1, ARGLU1, ARHGAP1, ARHGAP11A, ARHGAP11B-DT, ARHGAP15, ARHGAP17, ARHGAP21,
ARHGAP24, ARHGAP26, ARHGAP27, ARHGAP28, ARHGAP32, ARHGAP33, ARHGAP42, ARHGAP45, ARHGAP6, ARHGDIG, ARHGEF1, ARHGEF10, ARHGEF10L, ARHGEF11, ARHGEF12, ARHGEF19, ARHGEF2, ARHGEF28, ARHGEF3, ARHGEF37, ARHGEF38, ARHGEF39, ARHGEF6, ARID1A, ARID1B,
ARID2, ARID4A, ARID4B, ARIH1, ARK2N, ARL10, ARL11, ARL14EP, ARL2, ARL2-SNX15, ARL2BP, ARL4A, ARL5A, ARL5B, ARL6IP5, ARL6IP6, ARL8A, ARL8B, ARMC10, ARMC2, ARMC5, ARMC7, ARMC8, ARMC9, ARMCX3,
ARMH1, ARMH2, ARMH3, ARMH4, ARNT, ARNT2-AS3, ARPC1A, ARPC2, ARPC4, ARPC4-TTLL3, ARPC5L, ARPP19, ARPP21, ARRB1, ARRDC1-AS1, ARRDC3, ARRDC3-AS1, ARRDC4, ARSB, ARSL, ARV1, ASAH1, ASAP1, ASAP3, ASB16-AS1,
ASB2, ASB7, ASB9, ASCC2, ASCC3, ASF1A, ASF1B, ASGR1, ASH1L, ASH2L, ASIC1, ASIC2, ASIC5, ASIP, ASNS, ASNSD1, ASPG, ASPHD2, ASPM, ASPSCR1, ASRGL1, ASTE1, ASXL1, ASXL2, ATAD2B,
ATE1, ATF1, ATF2, ATF3, ATF4, ATF5, ATF6, ATF6-DT, ATF6B, ATF7, ATF7-AS1, ATF7-NPFF, ATF7IP, ATF7IP2, ATG101, ATG12, ATG13, ATG14, ATG16L1, ATG16L2, ATG2A, ATG4A, ATG4B, ATG4C, ATG4D,
ATG5, ATG9A, ATG9B, ATIC, ATL1, ATMIN, ATOH8, ATOSB, ATOX1, ATP10A, ATP11B, ATP12A, ATP13A1, ATP13A2, ATP13A3, ATP13A4, ATP1A1, ATP1A1-AS1, ATP1A2, ATP1A3, ATP1A4, ATP1B2, ATP1B3, ATP23, ATP2B1,
ATP2B3, ATP2C1, ATP5F1A, ATP5F1B, ATP5F1C, ATP5F1D, ATP5IF1, ATP5MC1, ATP5MC2, ATP5MC3, ATP5ME, ATP5MF, ATP5MF-PTCD1, ATP5MG, ATP5MGP7, ATP5MK, ATP5PBP8, ATP5PDP2, ATP5PF, ATP6V0A1, ATP6V0B, ATP6V0C, ATP6V0D1-DT, ATP6V1A, ATP6V1B2,
ATP6V1C1, ATP6V1D, ATP6V1E1, ATP6V1E2, ATP6V1G1P2, ATP6V1G2, ATP6V1G2-DDX39B, ATP6V1G3, ATP6V1H, ATP7A, ATP8A1, ATP8B1, ATP8B1-AS1, ATP8B2, ATP8B3, ATP8B4, ATP9B, ATPAF2, ATPSCKMT, ATRN, ATXN1L, ATXN2, ATXN2L, ATXN7, ATXN7L1,
AUP1, AURKAIP1, AURKB, AVIL, AVL9, AXDND1, AXL, AZI2, AZIN1, B2M, B3GALNT2, B3GALT4, B3GALT5, B3GALT9, B3GAT3, B3GLCT, B4GALNT1, B4GALT1, B4GALT3, B4GALT4, B4GAT1, B4GAT1-DT, B9D1, BAALC, BACC1,
BAD, BAG1, BAG3, BAG5, BAG6, BAIAP2, BAIAP2L2, BAIAP3, BAK1, BANF1, BANK1, BANP, BAP1, BARD1, BARHL2, BARX2, BATF2, BAX, BAZ1A, BAZ1A-AS1, BAZ1B, BAZ2B, BBC3, BBIP1, BBLN,
BBOF1, BBS1, BBS12, BBS4, BBS5, BBX, BCAN-AS2, BCAP29, BCAP31, BCAR1, BCAR3, BCAS1, BCAS2, BCAT1, BCAT2, BCCIP, BCDIN3D-AS1, BCKDHA, BCKDHB, BCKDK, BCL10, BCL2, BCL2L1, BCL2L11, BCL2L12,
BCL2L13, BCL2L15, BCL2L2, BCL2L2-PABPN1, BCL3, BCL6, BCL6B, BCL7A, BCL7B, BCL9, BCL9L, BCLAF1, BCS1L, BCYRN1, BDKRB1, BDNF, BDNF-AS, BDP1, BECN1, BEGAIN, BEST3, BET1, BET1L, BFAR, BFSP1,
BHLHA15, BHLHE40, BHLHE41, BICD1, BICD2, BICDL2, BICRA, BICRA-AS2, BIN1, BIN2, BIRC6, BISPR, BIVM, BKGD, BLCAP, BLM, BLNK, BLOC1S1, BLOC1S2, BLOC1S4, BLOC1S5, BLOC1S5-TXNDC5, BLTP1, BLVRA, BLZF1,
BMAL1, BMP1, BMP2K, BMP4, BMP8B, BMPR2, BMS1, BMS1P4, BMS1P4-AGAP5, BMX, BNIP2, BNIP3L, BNIP3P18, BNIP3P35, BNIP5, BOC, BOD1, BOD1L1, BOD1L2, BOLA1, BOLA2P3, BORA, BORCS5, BORCS6, BORCS7,
BORCS8, BPHL, BPIFB1, BPIFB5P, BPNT1, BPNT2, BPTF, BRAF, BRAP, BRAT1, BRCA2, BRCC3, BRD1, BRD2, BRD9, BRDT, BRF1, BRF2, BRI3, BRINP3, BRIP1, BRIX1, BRK1, BRME1, BROX,
BRPF1, BRPF3, BRWD1, BRWD3, BSG, BSN, BST2, BTAF1, BTBD1, BTBD10, BTBD19, BTBD8, BTC, BTD, BTF3, BTF3L4, BTG1, BTG3, BTN2A2, BTN2A3P, BTN3A3, BTNL8, BTNL9, BUB1, BUB1B,
BUB3, BUD13-DT, BUD23, BUD31, BX284668.6, BX322234.2, BX323046.1, BX470209.1, BYSL, BZW1, BZW1-AS1, BZW2, C10orf143, C10orf55, C10orf88, C10orf90, C10orf95-AS1, C11orf21, C11orf24, C11orf65, C11orf68, C11orf71, C11orf98, C11orf98P1, C12orf42,
C12orf43, C12orf56, C12orf57, C12orf60, C12orf76, C14orf119, C14orf39, C14orf93, C15orf40, C15orf61, C15orf62, C16orf89, C16orf90, C16orf95, C16orf95-DT, C17orf67, C17orf75, C18orf32, C18orf54, C19orf25, C19orf47, C19orf48P, C19orf53, C19orf81, C1D,
C1orf116, C1orf122, C1orf21, C1orf21-DT, C1orf210, C1orf226, C1orf35, C1orf50, C1orf53, C1orf54, C1orf56, C1orf74, C1QTNF1-AS1, C1QTNF3, C1QTNF6, C1QTNF9B, C1RL, C2, C21orf58, C21orf91, C2CD2, C2CD2L, C2CD3, C2CD5, C2orf15,
C2orf42, C2orf69P1, C2orf92, C3, C3AR1, C3orf22, C3orf38, C3orf52, C4A, C4BPB, C4orf33, C4orf36, C4orf46, C5orf22, C5orf24, C5orf34, C5orf47, C5orf52, C6, C6orf141, C6orf52, C6orf62, C6orf89, C7orf25, C7orf78,
C8G, C8orf33, C8orf34-AS1, C8orf44, C8orf58, C8orf76, C9, C9orf47, C9orf57, C9orf72, C9orf78, C9orf78P2, C9orf85, CA1, CA11, CA12, CA13, CA2, CA8, CAAP1, CAB39, CAB39L, CABIN1, CABLES1, CABLES2,
CABYR, CACNA1A, CACNB2, CACNB4, CACTIN, CACUL1, CACYBP, CADM4, CALB1, CALCA, CALCOCO1, CALCOCO2, CALD1, CALM1, CALM2, CALM3, CALML4, CAMK1G, CAMK2A, CAMKMT, CAMTA1, CAND1, CAP1, CAP2, CAPG,
CAPN1, CAPN10, CAPN8, CAPNS1, CAPRIN1, CAPRIN2, CAPS, CAPS2, CAPSL, CAPSL-DT, CAPZA1, CAPZA2, CAPZA3, CARD14, CARD18, CARD19, CARD8, CARD8-AS1, CARF, CARHSP1, CARHSP1-DT, CARM1, CARMIL1, CARNMT1, CARS1,
CARS2, CASC16, CASC2, CASC3, CASD1, CASK, CASKIN2, CASP1, CASP2, CASP6, CASP8, CASP9, CASQ1, CASS4, CAST, CASZ1, CATIP, CATIP-AS1, CATSPER3, CATSPERD, CATSPERG, CAV1, CBFB, CBLL1, CBLN3,
CBR3-AS1, CBR4, CBX1, CBX2, CBX3, CBX4, CBX8, CC2D1A, CC2D1B, CC2D2B, CCAR1, CCAR2, CCDC102B, CCDC107, CCDC110, CCDC112, CCDC12, CCDC121, CCDC122, CCDC125, CCDC126, CCDC134, CCDC136, CCDC137, CCDC137P1,
CCDC14, CCDC141, CCDC149, CCDC15, CCDC150, CCDC157, CCDC159, CCDC163, CCDC167, CCDC169, CCDC169-SOHLH2, CCDC171, CCDC174, CCDC18, CCDC180, CCDC181, CCDC183-AS1, CCDC184, CCDC190, CCDC196, CCDC25, CCDC27, CCDC28A, CCDC28A-AS1, CCDC30,
CCDC33, CCDC38, CCDC43, CCDC47, CCDC50, CCDC59, CCDC6, CCDC66, CCDC71L, CCDC80, CCDC81, CCDC82, CCDC83, CCDC86, CCDC87, CCDC88A, CCDC88C, CCDC9, CCDC90B, CCDC91, CCDC93, CCDC97, CCER2, CCKBR, CCL1,
CCL15, CCL16, CCL19, CCL2, CCL27, CCL3, CCL3L3, CCL4L2, CCL5, CCM2, CCN1, CCN2, CCN3, CCN5, CCN6, CCNA2, CCNB1IP1, CCNB3, CCNC, CCND1, CCND2, CCND3, CCNDBP1, CCNF, CCNG2,
CCNG2P1, CCNI, CCNI2, CCNJL, CCNK, CCNL1, CCNL2, CCNT1, CCPG1, CCR1, CCR3, CCR4, CCR7, CCS, CCSAP, CCSER1, CCT2, CCT3, CCT4, CCT5, CCT6A, CCT6B, CD101-AS1, CD164, CD1B,
CD1E, CD200, CD200R1L, CD244, CD274, CD28, CD2AP, CD2BP2, CD33, CD34, CD36, CD3D, CD3G, CD44, CD46, CD46P1, CD5, CD53, CD55, CD58, CD59, CD68, CD74, CD82, CDA,
CDADC1, CDC14A, CDC14B, CDC20, CDC20-DT, CDC25A, CDC25C, CDC26, CDC37, CDC37L1, CDC37L1-DT, CDC42EP4, CDC42SE2, CDC45, CDC50A, CDC5L, CDC7, CDC73, CDCA2, CDCA3, CDCA5, CDCA7, CDCA7L, CDCA7P2, CDCA8,
CDH1, CDH10, CDH16, CDH18, CDH2, CDH22, CDH24, CDH26, CDH3, CDH4, CDH9, CDHR2, CDHR3, CDIN1, CDIP1, CDIPT, CDIPTOSP, CDK10, CDK11A, CDK11B, CDK12, CDK13, CDK16, CDK17, CDK18,
CDK19, CDK2, CDK20, CDK2AP1, CDK4, CDK5RAP1, CDK5RAP2, CDK5RAP3, CDK5RAP3P1, CDK6, CDK7, CDK8, CDKAL1, CDKL1, CDKL3, CDKN1A, CDKN1C, CDKN2AIP, CDKN2C, CDKN3, CDON, CDYL2, CEACAM16, CEACAM6, CEBPD,
CELA2A, CELF1, CELF3, CELSR1, CELSR3, CEMIP2, CENATAC, CENPA, CENPBD1P, CENPE, CENPH, CENPI, CENPK, CENPL, CENPN, CENPP, CENPQ, CENPS, CENPS-CORT, CENPT, CENPU, CENPW, CEP104, CEP112, CEP128,
CEP135, CEP152, CEP162, CEP164, CEP170, CEP19, CEP192, CEP192P1, CEP250, CEP350, CEP41, CEP43, CEP44, CEP57, CEP57L1, CEP63, CEP70, CEP72, CEP76, CEP83, CEP83-DT, CEP85, CEP85L, CEP89, CEP95,
CEP97, CEPT1, CERS6, CERT1, CES2, CFAP119, CFAP126, CFAP144, CFAP161, CFAP184, CFAP20DC, CFAP210, CFAP221, CFAP263, CFAP410, CFAP418, CFAP43, CFAP52, CFAP53, CFAP61, CFAP65-AS1, CFAP69, CFAP73, CFAP77, CFAP91,
CFAP96, CFDP1, CFH, CFL1, CFLAR, CFTR, CGA, CGAS, CGB7, CGGBP1, CGN, CH25H, CHADL, CHAMP1, CHCHD2, CHCHD5, CHCHD6, CHCT1, CHD1, CHD2, CHD6, CHD7, CHD8, CHD9, CHD9NB,
CHEK1, CHEK2P2, CHFR, CHI3L2, CHIAP1, CHID1, CHIT1, CHKB, CHKB-DT, CHLSN, CHM, CHML, CHMP1AP1, CHMP1B, CHMP2B, CHMP3, CHMP4A, CHMP6, CHMP7, CHN1, CHN2, CHORDC1, CHRAC1, CHRD, CHRM3,
CHRM3-AS2, CHRNA4, CHRNB2, CHST6, CHTF8, CHTOP, CHUK, CIAO1, CIAO2A, CIAO2B, CIAO3, CIAPIN1, CIBAR1, CIC, CIDEA, CIDECP1, CIITA, CILK1, CIMIP5, CIMIP6, CIP2A, CIRBP, CIRBP-AS1, CISD1, CISTR,
CIT, CITED2, CKAP2, CKAP5, CKB, CKM, CKMT2-AS1, CKS1B, CLASP1, CLASP2, CLCC1, CLCF1, CLCN2, CLCN3, CLCN6, CLCN7, CLDN10-AS1, CLDN12, CLDN18, CLDN3, CLDN6, CLDN7, CLDND1, CLDND1-AS1, CLEC16A,
CLEC4F, CLEC7A, CLIC2, CLIC4, CLIC5, CLINT1, CLIP1, CLIP4, CLK1, CLK3, CLMAT3, CLN3, CLN6, CLN8, CLNK, CLOCK, CLPB, CLPP, CLPTM1, CLPTM1L, CLPX, CLSPN, CLTC, CLTCL1, CLUHP3,
CLUL1, CLVS1, CLVS2, CMAS, CMBL, CMC1, CMC2, CMIP, CMKLR1, CMPK1P2, CMPK2, CMTM1, CMTM4, CMTR1, CMTR2, CNBD1, CNBD2, CNDP2, CNEP1R1, CNGA1, CNGB1, CNIH3, CNIH3-AS2, CNIH4, CNKSR1,
CNKSR3, CNN3, CNNM3, CNNM4, CNOT1, CNOT10, CNOT11, CNOT12, CNOT6, CNOT6L, CNOT7, CNP, CNPPD1, CNPY1, CNPY2, CNPY4, CNR2, CNTD1, CNTN1, CNTN2, CNTN4, CNTN5, CNTNAP2, CNTNAP3, CNTNAP4,
CNTNAP5, CNTNAP5-DT, CNTRL, CNTROB, COA1, COA3, COA5, COA6, COA6-AS1, COA7, COA8, COASY, COBLL1, COCH, COG1, COG2, COG3, COG8, COIL, COL12A1, COL13A1, COL15A1, COL19A1, COL1A1, COL21A1,
COL22A1, COL23A1, COL26A1, COL28A1, COL4A2, COL6A3, COL6A4P1, COL6A5, COL7A1, COL9A1, COLCA1, COLGALT2, COMMD1, COMMD10, COMMD4, COMMD6, COMMD7, COMMD9, COP1, COP1P1, COPA, COPB1, COPB2, COPB2-DT, COPE,
COPG1, COPS3, COPS4, COPS5, COPS6, COPS8, COPS8-DT, COPS9, COPZ1, COQ10A, COQ10B, COQ2, COQ3, COQ5, COQ7, COQ7-DT, COQ8A, COQ8B, COQ9, CORIN, CORIN-AS1, CORO1A, CORO1B, CORO1C, CORO6,
CORO7, CORO7-PAM16, COX10, COX10-DT, COX16, COX19, COX20, COX4I1, COX5B, COX6A1P4, COX6B1, COX7A1, COX7A2, COX7A2L, COX7C, COX8CP1, COXFA4L3, CP, CPAMD8, CPAP, CPB1, CPB2-AS1, CPD, CPE, CPEB2,
CPEB2-DT, CPEB4, CPLANE1, CPLX3, CPNE3, CPNE4, CPNE5, CPNE8, CPOX, CPQ, CPS1, CPS1-IT1, CPSF1, CPSF1P1, CPSF2, CPSF3, CPSF4, CPSF6, CPVL, CPZ, CR1L, CR2, CR936218.2, CRACDL, CRADD,
CRAT, CRB1, CRB3, CRBN, CRCP, CREB1, CREB3, CREB3L4, CREBL2, CREBRF, CREBZF, CREG1, CRELD1, CREM, CRHBP, CRHR1, CRIM1, CRIP1P3, CRIP3, CRISP1, CRISP2, CRISPLD1, CRLF1, CRLF2, CRLF3,
CRLS1, CRNKL1, CROCCP2, CRP, CRTC2, CRTC3, CRX, CRY1, CRY2, CRYBG1, CRYBG2, CRYBG3, CRYM, CRYZ, CRYZL2P-SEC16B, CS, CSDC2, CSDE1, CSE1L-DT, CSF1, CSGALNACT1, CSGALNACT1-AS1, CSGALNACT2-DT, CSK, CSKMT,
CSMD1, CSMD2, CSMD3, CSNK1A1, CSNK1D, CSNK1G1, CSNK1G2, CSNK1G3, CSNK2A1, CSNK2B, CSPP1, CSRNP1, CSRP1, CSRP2, CSRP3, CST12P, CSTF2, CSTF3, CSTF3-DT, CSTPP1, CT62, CT75, CTDNEP1, CTDP1, CTDSP1,
CTDSP2, CTH, CTHRC1, CTIF, CTNNA1, CTNNA2, CTNNAL1, CTNNB1, CTNNBIP1, CTNNBL1, CTNND1, CTNS, CTPS1, CTPS2, CTR9, CTSA, CTSB, CTSD, CTSH, CTSK, CTSL, CTSS, CTTN, CTTNBP2, CTTNBP2NL,
CTU1, CTXN1, CTXND2, CUEDC1, CUEDC2, CUL3, CUL4A, CUL4B, CUL5, CUL7, CUL9, CUTA, CUX1, CWC15, CWC22, CWC25, CWC27, CWF19L1, CWF19L2, CXADR, CXCL14, CXCL3, CXCR6, CXorf58, CXXC1,
CXXC4, CXXC5, CXXC5-AS1, CYB561A3, CYB561D1, CYB5B, CYB5D1, CYB5R2, CYB5R4, CYB5R5, CYBA, CYBC1, CYCS, CYFIP1, CYLD, CYLD-AS1, CYMP-AS1, CYP11A1, CYP1B1-AS1, CYP24A1, CYP26B1, CYP27B1, CYP2AB1P, CYP2J2, CYP2R1
